SACITUZUMAB GOVITECAN
Homo sapiens, DGIdb

Targets (8):
- ERBB2 (erb-b2 receptor tyrosine kinase 2): PharmGKB
- TOP1 (DNA topoisomerase I): inhibitor; ChEMBL
- BRCA1 (BRCA1 DNA repair associated): PharmGKB
- ESR1 (estrogen receptor 1): PharmGKB
- ESR2 (estrogen receptor 2): PharmGKB
- BRCA2 (BRCA2 DNA repair associated): PharmGKB
- UGT1A1 (UDP glucuronosyltransferase family 1 member A1): PharmGKB
- TACSTD2 (tumor associated calcium signal transducer 2): antibody, binder; ChEMBL, GuideToPharmacology
